Organism: Canis lupus familiaris
Source: Gene Ontology annotations
Aspect: biological process
Evidence codes: IEA electronic annotation

Genes annotated directly (1):
- MALT1 (MALT1 paracaspase): involved in, IEA

Further genes annotated to more specific terms (128):
HK1, ANKRD17, AZGP1, CD226, PRKAA1, F2RL1, B2M, TNFRSF14, A0A8I3RZ11, SPHK2, IL5, IL13, PHB1, RIF1, PTPN22, TP53BP1, DLA-12, TFRC, NECTIN2, TYROBP, CRTAM, CD1D, NCR3, C17orf99, PLCG2,
NR4A3, IL12B, CD177, MAD2L2, IL21, STX4, DHX58, INAVA, CFP, RASGRP4, A0A8I3NRG2, IL1B, KLHL22, LOC119866326, PLA2G3, CD1B, A0A8I3MKX3, SECTM1, A0A8I3PNS2, MSH2, KMT5C, PVR, MZB1, KLRK1, RSAD2,
SNX4, CD160, TNFSF13, PRKCZ, ADORA3, LOC119876868, A0A8I3S4T9, LOC100683099, DLA-79, WNT5A, P18466, C3, ITGAM, A0A8I3PXC6, LACC1, KLK7, A0A8I3P952, SEMA7A, PTPRC, CADM1, CCR2, FFAR2, SHLD1, FZD5, FGR,
HLA-DMB, MYO18A, DDX21, RASGRP1, NOD2, COLEC10, PAXIP1, GALNT2, COLEC11, ZP3, SLAMF1, BRD2, LAMP1, LOC100683252, IL18R1, ANXA1, DLA88, TRAF2, TGFB1, TBX21, TLR9, SPI1, FADD, IL12A, NFKBIZ,
IL23A, MLH1, EP300, YWHAG, CD1A8, CLEC7A, KIT, XBP1, DDX1, IL6, MIF, EPHB2, SASH3, FBXO38, DDRGK1, DENND1B, IL4, KLRD1, RARA, CD74, PCK1, LBP, DHX36, IL17F, IL18,
HMCES, SOCS5, SLC22A13

GO term: positive regulation of immune effector process
Any process that activates or increases the frequency, rate, or extent of an immune effector process.
Identifier: GO:0002699
Synonyms: up regulation of immune effector process; up-regulation of immune effector process; upregulation of immune effector process
Parent terms: is a positive regulation of immune system process; is a regulation of immune effector process
Regulates: positively regulates immune effector process
Child terms with annotated genes: positive regulation of production of molecular mediator of immune response (63); positive regulation of leukocyte mediated immunity (79); positive regulation of mast cell activation involved in immune response (1); positive regulation of leukocyte degranulation (10); positive regulation of memory T cell differentiation (2); positive regulation of T-helper 1 cell differentiation (2); positive regulation of T-helper 2 cell differentiation (2); positive regulation of complement activation (4); positive regulation of respiratory burst involved in inflammatory response (1); positive regulation of immune complex clearance by monocytes and macrophages (1); positive regulation of plasma cell differentiation (2); positive regulation of MDA-5 signaling pathway (2); positive regulation of opsonization (3); positive regulation of T-helper 17 cell differentiation (5); positive regulation of T cell activation via T cell receptor contact with antigen bound to MHC molecule on antigen presenting cell (1)
